Ovotesticular Disorders of Sex Development
Homo sapiens, DisGeNET, all sources

UMLS: C2748895
Class: Congenital Abnormality

Score 0.3 or more (3):
- SRY (sex determining region Y)
- SOX9 (SRY-box transcription factor 9)
- NR5A1 (nuclear receptor subfamily 5 group A member 1)

Score below 0.1, mostly text-mined (4):
RSPO1, DMRT1, ESR2, SOX8
